# craniometaphyseal dysplasia

Organism: Homo sapiens
Source: DISEASES (Jensen lab), knowledge channel; confidence from 1 to 5

An osteosclerosis that is characterized by hyperostosis and sclerosis of the craniofacial bones associated with abnormal modeling of the metaphyses.

Genes annotated directly (2):
- ANKH (ANKH inorganic pyrophosphate transport regulator): confidence 5, MedlinePlus
- GJA1 (gap junction protein alpha 1): confidence 5, MedlinePlus

Identifier: DOID:0080033
Parent terms: is a osteosclerosis; is a Craniomandibular Disorders
